hsa-miR-4270
Homo sapiens, Harmonizome dataset TargetScan Predicted Nonconserved microRNA Targets

Link: http://www.targetscan.org/cgi-bin/targetscan/vert_70/targetscan.cgi?mirg=hsa-miR-4270
Set type: microRNA
Association: target gene-microRNA associations predicted using nonconserved miRNA seed sequences
Measurement: association by computational motif search

Genes (781):
ATP6V0D1, KDM4E, WDFY3, ZNF385A, CDPF1, MOSPD3, MYRF, FANCC, GNPAT, C3orf18, SYNJ2, MITF, SPRR2E, NIBAN2, SLC25A39, SPRR2D, PDXP, HHIP, SGCZ, PPBP, KBTBD12, SEC14L3, FGFBP2, SULT1C2, MRPL15,
PPM1L, GLS2, PTPN20, SNX15, MCM3, BRAP, PPEF1, HEATR9, CAMSAP1, C19orf84, HTR3C, SAMD9L, IL22RA2, SPRR2F, BEND4, PTPRA, CDK12, TBC1D8B, RPL36, PHACTR4, SYN2, ZNF71, MSI2, GANC, RAP2B,
UBL3, SARS1, SPRR2B, ME2, SPINT3, ARHGEF11, CXCL6, CFLAR, SPRR2A, TRMT10B, GABRA4, CD79A, APCDD1L, PSD4, GRWD1, SIX5, NYNRIN, ZYG11B, ACE2, PPM1J, ERAL1, TMEM80, EGR2, CHRNA1, CHRNG,
KCTD7, NR1D2, NDUFAF4, RPS24, CEP68, PRKCG, PITPNA, APPL1, GTF2H3, LVRN, FAM222B, SLC37A4, RIBC1, OMG, ZFY, INAFM1, SERPINB5, SLC35F6, TMEM253, KRT79, CREB3, KCNJ3, S100A10, ZNF444, VEGFB,
EXD2, DCAF8, CES3, SIGLEC15, COX4I2, IDO2, ZSWIM1, ARL6IP1, BCL2L1, DDX6, MAPK3, EVC, KRTAP5-10, CCDC159, DES, MSX1, YAF2, SHOX, ZNF862, FSTL3, TMEM50B, FAM234B, PIGZ, WFDC10B, DGUOK,
USB1, PHF8, ARGFX, ASPRV1, LYPD1, ASB1, PRPH2, SPATA2L, B4GALNT1, EEF1AKMT3, PLD6, SCUBE1, TRIOBP, ZNF202, LEPR, TNIP3, DIO1, PDK2, ST6GALNAC4, VPS13A, TAP2, ARHGAP31, GPX3, EDEM1, CEP170B,
ADGRG5, ATP8A1, RPH3A, NEUROD4, FNBP4, SOAT1, SLC18B1, MMP19, CDAN1, HADHA, MDGA2, ZFR2, IQSEC1, PTPN6, SEM1, DSC2, CAPZB, AGTRAP, NCCRP1, NAT16, C22orf15, IQCC, CD99, GTF2F1, KIRREL2,
CCL22, DCP1A, GRHL2, REEP4, TTC1, NKX2-5, DNAI2, INSM2, HMGXB3, EPN3, SHKBP1, LAS1L, MSL1, MGAT1, KIAA1671, KRTAP5-2, CEP55, LYRM4, MAP2K3, TPP1, POTEF, HDLBP, RAB1B, SH3GL1, ADGRE5,
STS, MFRP, ADORA1, HNRNPF, RFFL, COG2, RAB3D, LOC401052, LRRC10, ADRA2B, PRKRIP1, C22orf46P, ARMC5, POLD4, FBXO10, BRIP1, SPOP, TRAK1, TMEM138, SYNPO2, NRIP2, FHL3, FIMP1, C2orf72, FOXL2,
SHISAL1, KBTBD13, FAIM2, PCID2, USP30, RFC3, SLC9A8, HSFY1, PTPA, GRHL3, SLC22A14, CHMP1A, CCR2, FBH1, SUMF2, JRK, GRIN2D, SPEG, ZNF469, GNAL, PNPLA1, HSFY2, BOD1, BTF3L4, CHTOP,
CRX, SCN4A, VEGFA, NGB, FAAH, SACK1A, TSPAN33, TRIM15, CRTAP, CAMK1G, ALDH5A1, CCDC85C, MXRA7, ATAT1, DIXDC1, VWA5A, ITGA5, CEP76, LBH, PRR34, RTL3, SREBF1, KCNK15, SLC6A6, TTC21B,
PSCA, DOHH, LTA, SNX19, CCDC43, PTGIS, EFHD1, EN2, ABCC4, DNM2, POP1, SRGAP3, TOM1L2, ESS2, LAG3, TBL2, HERC3, EFS, MYLK4, PI16, SOD3, ARHGAP10, ERICH3, FOCAD, LRRC10B,
TPMT, KCNS2, PDCD1, RPH3AL, CAPN15, SPP1, NHLH2, OAS3, PRSS16, BORCS5, LRTM2, ZNRF3, IRS2, CCDC57, TMEM200B, ABHD14A, CD151, NT5DC3, SLAMF6, ITPK1, CEP170, UFL1, LITAF, FCHO1, SAMD12,
RAPH1, GLYAT, RANGAP1, SMDT1, NRAS, RHBDF1, NIPAL4, ERC1, MS4A15, ARSD, HEYL, GLRA4, ZNF185, GPC4, GYPE, RNF170, ITGA3, LACC1, LBP, KRTAP4-11, TMEM106A, BTBD9, CTSB, FBXW8, LRRC55,
ADAM19, NPLOC4, OSTM1, SERPING1, REXO1L1P, STOX1, FAM234A, PLCXD1, TSLP, DYNC2LI1, L1CAM, ZCCHC18, LCMT1, DNAJC12, RANBP6, AGPAT4, SORCS2, KLF6, ATRNL1, DPF3, CRHR1, SLC6A17, NEXN, PLCH1, WASL,
CMTM7, HTR3E, GIT2, MYO3B, C10orf67, SNX20, PKHD1, MPIG6B, MBD1, ZNF362, NCKAP5L, IL17RD, SLITRK4, BCL11A, NAXD, ABTB3, MYO6, BBS1, MUC5B, KLF9, HS3ST5, ZFP28, HAPLN4, GABRD, ZNF474,
DIPK2A, COL8A2, ATP6AP1, PMEPA1, DRC4, FGFRL1, KCNE1, VSTM2L, EXOC3L2, SP2, KRT6C, SDHAF3, TNNT3, ARFIP2, PADI2, QKI, ZNF747, PLA1A, HUS1, MAP4, TIFAB, DNAJC5G, SYT15, XKR5, MAOB,
KRTAP10-9, AKT1, MADCAM1, KRTAP4-8, EPHB1, DCSTAMP, RPS23, MXD1, PRMT5, CD8A, PRG2, OGT, RUBCN, PDS5B, CPT1B, SNTB2, IRF8, PSAPL1, RBPJ, PRPF38B, ACAP3, FAM178B, RAB36, ATP1B4, NARS2,
DTX4, GTSF1, SCARA3, VPS72, CBARP, C16orf90, SLAMF1, KRT20, BZW1, ACSL1, SH3BGRL3, TNNI1, TMEM26, ADPRS, IGLL1, TCOF1, ZNF549, ZNF326, OTUB2, SIRPD, HMGA2, ALG9, YWHAB, TSLIG3B, SBF2,
MAT2A, NR5A1, TRIB1, FLOT2, C1RL, TXNDC16, RNF135, AEN, JCHAIN, PSMD9, KLK6, NXF1, NOX1, CYLD, NR2C2, FBXO36, ODF4, GTF3C5, C2CD4B, WDR7, TTC28, NPTXR, SLC6A16, PPP2R3A, NUCB1,
NHLRC3, GABRG2, FRMD6, CXXC1, HIGD1A, MMP17, MED13L, PRPF40B, SBK1, PACSIN1, FAM133B, PLEKHF2, CD3E, SPATA2, SORT1, DUOX1, DDB1, NATD1, IL17D, PLIN4, TSPYL1, GCSAM, MICAL3, IGLL5, MC2R,
RAB3B, UGT2A2, DLGAP2, RSL1D1, TMEM53, KCNA3, ESAM, ENSA, BRCA1, KCNJ5, PGAM1, OPRK1, LNPEP, UNKL, UGT2A1, ECE2, PCSK2, CNR2, WNT1, NME1, NRXN1, MAP7D2, ATG4B, MYPN, MTMR1,
MPP3, FBN2, FCER1G, NEBL, SLC20A2, ESPN, SMAD7, E2F1, ZFYVE28, CBX1, PDE7B, HS3ST2, MFGE8, SIX3, TADA2B, ACTR3C, NTSR1, NUTM2G, CDHR2, SOX21, POLR2F, FADS2, TXLNG, NTRK3, STK16,
PHF21A, TMEM9B, DNMT3A, KCNMB1, BLOC1S3, HNRNPDL, ZDHHC9, GPT2, RBBP8NL, PGPEP1, KRT72, MARCHF6, WWOX, STX17, NMNAT2, SPRY3, TRIM44, PHF14, PDE4C, PGAP2, ACE, USP12, EIF4EBP2, FBXO7, TRIB2,
CCDC40, NR3C1, SMCO3, AHSA2P, SMG6, BTBD19, ERGIC3, PABPC1L2A, ALKBH1, PRAG1, GABRB3, ATP7A, ARF3, HOXA11, RNASE13, ADARB1, RPTN, DLX3, PRKCQ, NEIL2, PABPC1L2B, PEF1, TMEM237, KNCN, CLDN16,
KNDC1, ABLIM2, SRCIN1, ZNF446, OPA3, MNT, PPP1R1A, PARG, PEAR1, ABHD2, ANKRD45, KIAA0825, MBLAC1, MTG2, TFDP1, PITPNM3, MXD3, MAST3, MCEMP1, CRYM, GXYLT1, DIO2, ACTR1B, DLX4, SMIM8,
C17orf78, KLHL25, EGLN3, SART1, FAAP100, GLB1, HYOU1, PDE8B, LCE1E, ZNF317, GRN, PAX1, LRFN1, HDGF, ASIC2, ACSBG2, ZC3H12D, ABCB8, STIM1, CEP41, HECTD3, C1orf56, POLE, KRTAP12-1, LRRC52,
MUC21, KRT34, PNLIPRP3, TKFC, PHF24, WSB2, EML4, KRT75, CLEC1A, CHST7, KRTAP12-2, SCGB3A2, WDR91, EEFSEC, CDK5R1, SURF4, SLC35D4, PIRT, ZNF558, POLR1G, PYCR3, LSP1, SH3PXD2A, FOSL1, ARHGAP27,
DAP, CES2, PRRT1, PRRT4, ARFGEF2, RARG, DMC1, PPIL2, LPAR4, CUL3, FAM20A, ITSN1, ALOXE3, ERCC6L2, PUS7, DIDO1, TMCC2, POLD3, TFG, TMPRSS11D, ZSCAN1, MRTFA, SPATA12, PLAG1, SLC30A2,
CCDC32, SP140L, SPICE1, DIO3, GFUS, RAB4A, HDC, RNF121, PLA2G2D, C9orf72, LBR, IRF5, CLDN19, FEZF2, ATP1B2, CEP97, STX7, NPY4R, CKM, OPTC, EDAR, SNRPB, N4BP1, SLC22A8, RNF26,
DUSP13B, EIF2S3, LRP3, CTIF, HPCAL1, CD82, GIT1, KLK4, VWA8, MRPS11, DYNLL2, STAU2, SLC4A5, SETD5, RUNX1, RILPL2, MASP1, NAALADL1, CD300E, CLTA, ASTN1, ACTMAP, ATXN7L1, TTI1, EPS8L2,
TXNL4B, UBXN8, ADNP2, TNIK, PLVAP, DCAF10
